# low tension glaucoma

Organism: Homo sapiens
Source: Rat Genome Database disease ontology annotations
Evidence codes: EXP inferred from experiment; IAGP association of genotype and phenotype; IEP expression pattern; ISO sequence orthology; ISS sequence or structural similarity

An open-angle glaucoma characterized by increased intrinsic resistance to aqueous outflow without known secondary causes, an anatomically narrow anterior chamber angle, or elevated intraocular pressure compared to the average population. Normal tension glaucoma has symptom progressive decreased vision and progressive loss of peripheral vision.

Genes annotated directly (15):
- ADRB1 (adrenoceptor beta 1): susceptibility, IAGP PMID:16785856
- APOE (apolipoprotein E): susceptibility, IAGP PMID:16778644
- BDNF (brain derived neurotrophic factor): IEP PMID:19861219
- CAV2 (caveolin 2): susceptibility, IAGP PMID:23743525
- CRP (C-reactive protein): IEP PMID:16148587
- EDN1 (endothelin 1): IEP PMID:21946544
- HSPD1 (heat shock protein family D (Hsp60) member 1): ISO PMID:20858111
- MYOC (myocilin): susceptibility, IAGP PMID:16148883
- OPTN (optineurin): ISS from MouseDO | susceptibility, IAGP PMID:15226658; IAGP PMID:15557444; IAGP PMID:16148883
- SLC1A1 (solute carrier family 1 member 1): EXP from CTD PMID:28703795; ISS from MouseDO
- SLC1A3 (solute carrier family 1 member 3): ISS from MouseDO
- SOD1 (superoxide dismutase 1): IEP PMID:21421868; ISS from MouseDO
- TLR4 (toll like receptor 4): susceptibility, IAGP PMID:22831837
- TNF (tumor necrosis factor): IAGP PMID:15557444
- TP53 (tumor protein p53): susceptibility, IAGP PMID:20357201

Shown not to apply (3):
- CAV1 (caveolin 1): no association, IAGP PMID:23743525
- CRP : no association, IEP PMID:22966842
- TLR4 : no association, IAGP PMID:21921986

Identifier: DOID:13544
Synonyms: low tension glaucomas
Parent terms: is a open-angle glaucoma; is a optic nerve disease
